MRPL12
Homo sapiens, miEAA, miRTarBase mature

microRNAs (98):
- hsa-let-7a-5p
- hsa-let-7b-5p
- hsa-let-7c-5p
- hsa-let-7d-5p
- hsa-let-7e-5p
- hsa-let-7f-5p
- hsa-let-7g-5p
- hsa-let-7i-5p
- hsa-miR-107
- hsa-miR-1255a
- hsa-miR-1255b-5p
- hsa-miR-125b-2-3p
- hsa-miR-1273h-5p
- hsa-miR-149-3p
- hsa-miR-16-5p
- hsa-miR-1910-3p
- hsa-miR-202-3p
- hsa-miR-2110
- hsa-miR-2682-5p
- hsa-miR-30b-3p
- hsa-miR-30c-1-3p
- hsa-miR-30c-2-3p
- hsa-miR-3140-5p
- hsa-miR-3141
- hsa-miR-3190-5p
- hsa-miR-3192-5p
- hsa-miR-340-3p
- hsa-miR-34b-5p
- hsa-miR-3605-5p
- hsa-miR-3612
- hsa-miR-363-5p
- hsa-miR-3664-3p
- hsa-miR-3689a-3p
- hsa-miR-3689b-3p
- hsa-miR-3689c
- hsa-miR-3689d
- hsa-miR-3907
- hsa-miR-3926
- hsa-miR-3929
- hsa-miR-3934-3p
- hsa-miR-423-3p
- hsa-miR-4271
- hsa-miR-4274
- hsa-miR-4433a-3p
- hsa-miR-4456
- hsa-miR-4458
- hsa-miR-4478
- hsa-miR-449c-5p
- hsa-miR-4500
- hsa-miR-4695-5p
- hsa-miR-4708-5p
- hsa-miR-4725-3p
- hsa-miR-4728-5p
- hsa-miR-4731-3p
- hsa-miR-4731-5p
- hsa-miR-4736
- hsa-miR-4768-3p
- hsa-miR-4784
- hsa-miR-4801
- hsa-miR-485-5p
- hsa-miR-491-5p
- hsa-miR-541-3p
- hsa-miR-548s
- hsa-miR-5589-5p
- hsa-miR-650
- hsa-miR-6511a-5p
- hsa-miR-652-5p
- hsa-miR-654-5p
- hsa-miR-665
- hsa-miR-6731-5p
- hsa-miR-6745
- hsa-miR-6769a-5p
- hsa-miR-6769b-5p
- hsa-miR-6779-5p
- hsa-miR-6780a-5p
- hsa-miR-6780b-5p
- hsa-miR-6785-5p
- hsa-miR-6788-5p
- hsa-miR-6793-3p
- hsa-miR-6799-5p
- hsa-miR-6806-5p
- hsa-miR-6808-5p
- hsa-miR-6849-3p
- hsa-miR-6851-5p
- hsa-miR-6878-5p
- hsa-miR-6880-5p
- hsa-miR-6882-5p
- hsa-miR-6883-5p
- hsa-miR-6884-5p
- hsa-miR-6893-5p
- hsa-miR-6894-5p
- hsa-miR-7106-5p
- hsa-miR-761
- hsa-miR-7847-3p
- hsa-miR-8085
- hsa-miR-92a-2-5p
- hsa-miR-940
- hsa-miR-98-5p
